GO term: basic amino acid transport
Species: Saccharomyces cerevisiae S288C
Database: Gene Ontology annotations
Description: The directed movement of basic amino acids, amino acids with a pH above 7, into, out of or within a cell, or between cells, by means of some agent such as a transporter or pore.
Identifier: GO:0015802
Parent terms: is a amino acid transport
Child terms with annotated genes: histidine transport (1); lysine transport (3); L-histidine transport (2); basic amino acid transmembrane transport (18)
Aspect: biological process
Evidence codes: IBA biological aspect of ancestor; IDA direct assay; IMP mutant phenotype

Genes annotated directly (7):
- VBA4 (Vba4p): involved in, IBA
- ALP1 (arginine permease ALP1): involved in, IDA PMID:10654085
- CAN1 (arginine permease CAN1): involved in, IDA PMID:10654085
- LYP1 (lysine permease): involved in, IDA PMID:10654085
- VBA2 (Vba2p): involved in, IMP PMID:15572352; IBA
- VBA3 (basic amino acid transporter): involved in, IMP PMID:15572352
- VBA1 (Vba1p): involved in, IMP PMID:15572352; IBA

Further genes annotated to more specific terms (12):
- AVT1 (Avt1p)
- AVT5 (amino acid transporter)
- AVT6 (aspartate/glutamate transporter)
- AVT7 (Avt7p)
- HIP1 (histidine permease)
- ILT1 (Ilt1p)
- RTC2 (cationic amino acid transporter)
- VBA5 (basic amino acid transporter)
- VSB1 (Vsb1p)
- YHC3 (amino acid transporter YHC3)
- YPQ1 (cationic amino acid transporter)
- YPQ2 (Ypq2p)
